ccPR
Caenorhabditis elegans, WormBase anatomy annotations

Embryonic coelomocytes

Identifier: WBbt:0004558
Parent terms: is a coelomocyte

Genes expressed here: enriched, WBPaper00061651 (165):
aakg-5 aexr-2 aldo-2 aman-1 amn-1 ant-1.1 asns-2 atf-4 atp-1 B0393.9 C06A12.3 C07G3.10 C14E2.12 C18A11.1 C25H3.10 C29E4.10 C41G11.1 C55A1.6 C55A6.7 ccg-1 ceh-34 chc-1 clec-145 clec-178 cof-2
cogc-6 cope-1 cpi-1 cpi-2 crt-1 cubn-1 cup-4 cyp-33C8 dab-1 dap-1 decr-1.1 dig-1 dylt-1 E01G4.3 E02H4.4 eef-1A.1 eef-1B.1 eef-1G eef-2 enpl-1 erd-2.1 F01G12.18 F07H5.3 F08B12.4 F16B12.1
F18A11.3 F18C5.10 F19B10.13 F19C6.4 F26B1.1 F28F5.4 F32B5.6 F32D8.14 F32E10.8 F35C12.3 F35E12.10 F38B2.3 F41G4.8 F47B8.8 F56C4.4 F58A3.4 F58B4.6 far-1 far-2 galt-1 gst-24 gst-5 gst-7 H01M10.1 hex-1
hmg-1.2 hot-5 icl-1 idpa-2 iff-2 inos-1 K02E7.11 K07E3.4 K07F5.15 K08D8.6 kbrl-1 lbp-1 lbp-2 lgc-23 lgc-24 lgc-25 lgc-26 lgc-28 lmp-1 M106.8 mfsd-12 mig-6 mps-2 nbet-1 ND1
ndk-1 nrfl-1 nurf-1 ola-1 pab-1 pals-34 pck-2 pdi-2 pdi-6 pgph-3 pyk-2 R05G6.10 R06C1.4 rab-5 rpl-12 rpl-17 rpl-23A.1 rpl-27 rpl-7A rplp-1 rps-16 sec-61.A sec-62 spcs-1 spcs-3
spe-48 spi-4 spp-15 srw-12 sym-2 syx-6 T04B8.5 T05E11.9 T19C3.5 T20F10.2 T20F7.5 tag-273 tap-1 tct-1 tmem-258 ttr-1 ttr-18 ttx-7 unc-122 unc-83 W05B10.6 W05H9.3 wdr-37 wrk-1 Y116A8C.3
Y39B6A.5 Y40A1A.6 Y41E3.8 Y51H7BR.4 Y54F10BM.12 Y61A9LA.7 Y69H2.3 Y73F4A.1 ZC116.1 ZC513.7 ZK380.6 ZK593.3 ZK686.3 ZK84.2 ZK856.5
